Organism: Homo sapiens
Source: Enrichr library Rummagene kinases
Set type: gene sets mined from supplementary tables of open-access papers
Resource: https://rummagene.com/

Genes (51):
AK5, AMER1, APOBEC3B, APOBEC3D, APOBEC3F, APOBEC3G, APOBEC3H, APOL1, APOL2, ARMC9, BCL2L1, C3, CEP152, CLCN4, COL4A5, CUEDC2, DHX58, DKK1, DTNBP1, EEF1A2, EFCAB11, ERF, G0S2, GPAT2, HPDL,
HPS4, LRFN5, MAFB, MAGOHB, MEIS3, MEIS3P1, MEIS3P2, MRM1, MYPN, NLRX1, NUDT8, OAF, OBSL1, PLAC9, RASSF1, ROBO2, SBSN, SCUBE1, SIX5, SLC67A1, SNTA1, TEAD2, TPM4, TRIM14, UFSP2,
VPS35L

Gene set: PMC7339813-Supplementary Data2.docx-67-MAP3K6 MAP3K6
Study: PMC7339813
